Curated gene-disease associations, DisGeNET
Organism: Homo sapiens

Majeed syndrome: LPIN2, FBLIM1
Malabsorption Syndrome: SLC46A1
Malan overgrowth syndrome: NFIX
Malar flattening: MYSM1
Malattia Leventinese: EFEMP1, CFH, CFI
Male Infertility with Large-Headed, Multiflagellar, Polyploid Spermatozoa: AURKC
Male Pseudohermaphroditism: NR5A1, CYP11A1, LHCGR
Male infertility with teratozoospermia due to single gene mutation: NANOS1
Malformations of Cortical Development, Group II: DYNC1H1, CDH2
Malignant Carcinoid Syndrome: SDHD
Malignant Central Nervous System Neoplasm: APC, MLH1
Malignant Granulosa Cell Tumor: FOXL2, DICER1
Malignant Hypertension: AGT, REN, CYP17A1
Malignant Phyllodes Tumor of Prostate: KLK3
Malignant Rhabdoid Tumor, Somatic: SMARCB1
Malignant Squamous Cell Neoplasm: BRCA2, TP63, CHEK2
Malignant Vaginal Neoplasm: IFNA1, IL2
Malignant hyperpyrexia due to anesthesia: RYR1, CACNA1S
Malignant hyperthermia susceptibility type 1: RYR1
Malignant hyperthermia susceptibility type 5: CACNA1S
Malignant lymphoma - lymphocytic, intermediate differentiation: CCND1, ATM, IGH
Malignant neoplasm of adrenal cortex: TP53, PRKAR1A, GNAI2
Malignant neoplasm of larynx: ADH1B, ADH7
Malignant neoplasm of nasopharynx: NFKBIA
Malignant neoplasm of pharynx: ADH1B, ADH7
Malignant neoplasm of spleen: HRAS
Malignant neoplasm of thymus: CD274
Malignant neoplasm of ureter: AHR
Malignant tumor of mediastinum: JAK3, PTPN1
Malnutrition: MTHFR, CBS, MTR
Malonic aciduria: MLYCD, ACSF3
Malouf syndrome: LMNA
Malpuech facial clefting syndrome: COLEC10, MASP1, COLEC11
Mandibular Diseases: MMP2, ZMPSTE24
Mandibular Neoplasms: BRAF
Mandibular Retroposition: PRRX1
Mandibular Retrusion: PRRX1
Mandibuloacral dysostosis: LMNA, MMP9
Mandibulofacial dysostosis, Treacher Collins type, autosomal recessive: POLR1C
Mannose-Binding Protein Deficiency: MBL2
